Organism: Homo sapiens
Source: Harmonizome dataset COSMIC Cell Line Gene Mutation Profiles
Set type: cell line
Association: gene-cell line associations by mutation of gene in cell line
Measurement: gene mutation by data aggregation

Genes (736):
OR14K1, CEP131, MIP, COL14A1, ACSL5, ADAMTS4, FSHR, RAB11FIP5, CEL, MED25, MCCD1, TRERF1, HAUS5, CLEC4F, EXOC7, SNX15, NRXN1, ATXN1, DYRK3, PDPN, XIRP2, PCYOX1, SALL2, TACC1, CALCR,
GOT2, SIK3, C1QTNF2, HES1, GPR152, CREB5, WDR59, CLSTN2, TRPC7, QRFP, MYO1G, LETM1, SUSD4, EP300, ITGA6, IFNA8, PCDHGA6, EPHA5, FER1L6, EXTL1, SPG11, SENP1, NVL, PARP15, CEP76,
USP36, TAF4, KCNH5, SCMH1, ETS1, CFAP43, CDC45, ACE, MPP2, PIP, ZACN, TOP3A, FANK1, CNTNAP1, MYO9B, PCSK5, OR4D11, KIAA1671, PFKL, AP2A1, COL12A1, POLH, STRA6, KCNN3, ZKSCAN8,
FKBP3, SASH1, MRO, PAEP, DIDO1, OR4K14, GLI2, CNTNAP4, RNMT, GRSF1, SETD2, ZNF830, SPRYD3, CUBN, TET1, COL5A1, OSBPL10, PIPOX, LRRC31, SPP1, GPR108, GOLGA2, P2RX3, KDM1B, VWF,
ABCB4, BTN3A3, WDR49, LTK, SHPRH, OR2H2, FOXD4, COQ7, FAR2, CEACAM16, SH2D3C, TYW2, ACOT7, CDK7, NUP155, FAM186B, ZNF91, CRIM1, NUP93, PLA2G15, SAMD9, TOP2A, NCKAP1L, MYNN, ADCY1,
RAPGEF1, SDK2, IRAG1, GLB1L2, ADH7, GLP1R, SAMD9L, TRIOBP, SETD1A, GNRHR, MOCS2, ZNF665, LRRC15, NLGN4X, AKR1C2, HSPA1L, CABIN1, ANKRD20A4P, DNAH8, TAS1R2, TLR6, HFM1, OR51D1, TRADD, FLG,
ADAMTS20, ACMSD, GUCY2F, SHANK1, TAF3, HS3ST1, WDR90, RAB11FIP1, KMT2D, AHNAK2, DENND3, NLRC5, TP53, AQP4, ATP1A4, LRRK2, LPCAT2, STOX2, MORN3, CBFB, CYP11A1, NCKIPSD, RLBP1, TLR2, TMIGD1,
ENGASE, PRB1, RAD51D, SLC5A5, LRRC30, DNAH6, LMO7, CDK2, ANKRD26, ZFHX4, EYS, LLGL1, L3MBTL2, TXNRD3, PGAP6, ITM2C, DNMBP, NUP98, PAIP2B, GNLY, SHOX2, ZFR, SH2D7, PCDHB12, WNK1,
ASTN2, CPNE5, ENTREP1, KLK7, EPHA4, HOOK1, MAPK8IP2, AUNIP, OR2C3, DUSP8, SLC39A10, MARK4, HDHD5, DTX4, EEF2K, ST18, SLC25A31, ZNF207, LRRIQ1, CST1, SLC30A8, FA2H, IL2RB, PTAFR, FERMT3,
DYRK1B, ABCC4, COPG1, TRIP12, RBMS2, SLC30A1, MGAM, ZNF580, CSF3R, PHETA1, ASPH, NIPAL1, CD300LF, NALCN, SLC16A13, SCN2A, PPP1CC, CRIP3, FAM47E, ZFX, HTR2B, TMEM132C, OBSCN, OLFML1, ATP2B3,
TRIM22, PGBD1, SLCO2A1, MAVS, PPP1R1B, NUP107, KCNJ2, ZC3H7A, DTWD2, TRPV2, BATF3, PRRC2A, IFT172, KIR2DL3, KAT2A, TNFAIP2, AKR7A3, KIF6, KPNA5, PTPN21, FGFRL1, TNPO3, CNKSR1, TRAPPC3, TNKS,
ZBTB33, ADAM12, PSD, ZNF28, HEATR1, TSPAN18, RIMS2, PRELP, NEU2, LRP1, TENT4A, LAMTOR5, POTEC, UQCRFS1, COG1, PLEKHB1, TMEM52B, ABCA5, TTN, CNIH3, PSG2, RNF212, PRSS55, RRP7A, SAMD7,
XYLB, CAMK2D, IL4R, NSMCE2, BMP7, GRM4, TXNDC5, ABCC3, ZFYVE28, MYO5B, PCDHB14, TDRD6, TUT1, DNAH12, XKR4, MPEG1, ZNF518A, NEK7, OR6T1, AURKC, PDE4B, FCGBP, TDRD12, DRC1, MS4A4A,
ZRSR2, WDR88, NOD2, MIA2, ARHGEF2, CSMD1, CNTN4, OR6S1, ANK2, NAT2, CTAGE1, PSKH2, NAV1, KY, ATP1A3, COMT, IGSF3, VSIG1, CNDP1, COLEC12, SEMA3A, MED13L, OR2AT4, ANKRD13C, PDYN,
MYL2, DNAI1, NMS, ACCSL, KCNA6, LDHAL6B, PPM1M, ABCA13, IFIH1, HPR, CEBPZ, LAMA3, FOXP4, ISX, CDKN1A, LARP6, PNKD, WRAP73, ZNF98, MTRR, PHACTR2, FRAS1, ZNF831, KLHL17, KIAA1614,
VIL1, COX6A2, SF3B2, FOLR3, MYH4, SCARF1, ZNF71, EIF3G, PDE8A, TRIM16, TTC23, PRG4, TMEM237, TRIM56, BBS4, CYP17A1, ITPR2, SCN7A, ILF3, OPCML, RGMA, DYNC2H1, A2M, DMXL1, R3HDM2,
TSPEAR, UBA7, RXFP2, ARHGAP23, RFX4, ELAVL3, PATJ, RP1, DOCK6, HLA-DMA, SCN11A, PKHD1, DENND1C, SYK, DCLK3, UTP23, AVPR2, EGFR, WDR6, ZSCAN5B, STOML3, MUC20, CNTN5, PDPR, GRIA4,
DIO2, BMP2K, SOX4, NAA25, EPB41L3, RBM44, CDT1, MAP4K5, PCDHB1, ITGB1BP1, SVIL, SMC1B, MTUS1, KIF1A, TAF7, ADGRL1, DHX38, HTR1F, LRRN3, LILRB5, NUP54, SLC12A7, PFKFB3, ITGAX, ZNF75A,
SNAPC4, TMUB2, FAT1, MED12L, DQX1, BLNK, OR4K13, IGFALS, LRRN1, KL, ZNF497, PIK3AP1, ILK, SKIC2, IARS2, ATP6V0B, LILRB2, TCHH, THOC1, SEMA5A, SEMA6D, FOXO3, TNFRSF1B, GJA9, HLA-DOA,
FANCM, ATAD3B, SLC19A3, OTUD7B, NEB, ATP12A, C6, TTC21B, TMEM132D, KLHL34, KRTAP1-1, LPIN1, ENO4, KATNIP, FLNC, OR2AP1, DPYD, TECTB, EFCAB6, OR5K4, KMT2A, ELMO3, ZNF236, LAMA1, EXPH5,
CACNA1E, OR10T2, TFPT, INPP4A, DCHS2, ASTE1, MDN1, PSME4, ATP6V1A, BSN, PZP, FGF23, CHN1, SH3TC1, MASP1, KLHL14, CALHM4, ADH1A, SPAG17, DYRK1A, TMPRSS7, NOX4, GBP4, KIF4B, ZNF474,
ITIH2, EHBP1L1, MROH7, RELA, SLC25A42, MAN1C1, POM121C, TLL2, MAP3K9, P2RY12, IL18RAP, SEPTIN6, TP53TG5, ACE2, LONRF2, DMWD, SHCBP1L, JADE2, EPHA8, FUT9, DNAH1, ALMS1, REXO4, OR4C16, PTPN13,
RREB1, OR2T3, KANSL3, MIDN, SPNS2, CMAHP, FAT2, ATP13A4, AKR1B15, MARS1, TRIM65, RGS22, TANC1, UTP14C, NUP210L, USP45, TMX3, SLC23A2, WDR11, TRIM36, SACS, ANXA1, UCN3, RNASEL, HOXC9,
CACNA1D, FTSJ3, CSMD2, OPN4, THBS2, AEN, TBC1D1, ATXN3, KPNA7, TMEM119, MSANTD4, UNKL, ANKRD13A, CSMD3, YBX1, KIAA1217, SCLT1, ZNF227, STAG2, ZNF678, OR1L8, HMCN1, CPA2, NR3C2, ZCWPW1,
GOLGA8H, TAF4B, AADACL4, NKTR, CHD5, MYPN, ANKRD30B, MCPH1, COL22A1, SLC9C1, NFE2L3, BRD4, USH2A, MROH2A, SPEN, VWA8, DOCK5, MTA3, USP31, CACNA1G, CDH16, GTF3C3, CRAMP1, ABI3BP, SIGLEC1,
MTF1, HYDIN, ZNF517, NUP188, KCNK18, MOCS1, RAD50, PLSCR3, CLCNKB, AEBP1, OGFOD1, PSG3, AHNAK, NAGA, RIT2, BACH2, TMED4, SPATS2L, GPR179, WIPF3, LHCGR, SLC10A3, IER3, FBXW8, PDCD2L,
DGKI, THBS4, LIMD1, AGPAT5, MEPE, ZC3H13, CASR, CCDC80, NFASC, IFI16, FAM81B, ARFGAP1, HDAC9, CREBZF, NRXN2, DMXL2, EHMT2, FRS2, ELP4, COPA, EPHB6, KTN1, TAF1L, CYP2F1, NUP205,
HHIP, DNAH14, FBN2, FAM171A1, KNG1, SLC35F4, TMEM144, ALDH1L2, LARGE1, MAPK8, TMC4, CYTL1, EHHADH, MAST2, TMEM223, ASXL3, ELOVL5, HPS3, TMEM202, GOLGA3, MYO1D, CCDC7, MUC17, ATP10B, SPDEF,
APBA2, CCDC71, AKAP5, FMN1, FMN2, PTPN22, MCL1, COL17A1, GBP7, STAG1, TEAD1, MYO16, TMEM131, COLGALT2, TTC7B, PHKA2, TJP2, PCM1, DNAJB2, SYNE3, RNF113B, TMPRSS13, TNXB, KIDINS220, SLC35A1,
TRPM6, LARS1, PSMD2, ZNF284, RBM47, PSEN1, CA10, PDE11A, ADAM20, TCOF1, BRD2

Gene list: TMK-1
